Organism: Homo sapiens
Source: Enrichr library PhenGenI Association 2021
Set type: genes mapped to variants associated with a trait
Resource: https://www.ncbi.nlm.nih.gov/gap/phegeni

Genes (14):
PSMA6P4, EIF4EBP2P3, DSCAM, RAP2A, VSIG10, LINC00351, AUTS2, POU3F2, IPMK, RNA5SP37, MTND5P3, DSCAM-IT1, RPL7AP61, CDHR3

Gene list: Fingers
